GOBP_ROOF_OF_MOUTH_DEVELOPMENT
Homo sapiens, MSigDB 2026.2.Hs, GO biological process

roof of mouth development

Exact source: GO:0060021

Members (38):
- FOXF2 (forkhead box F2)
- SKI (SKI proto-oncogene)
- LRRC32 (leucine rich repeat containing 32)
- SMAD2 (SMAD family member 2)
- FOXE1 (forkhead box E1)
- TGFBR1 (transforming growth factor beta receptor 1)
- TGFB2 (transforming growth factor beta 2)
- WNT3A (Wnt family member 3A)
- INTU (inturned planar cell polarity protein)
- EPHB2 (EPH receptor B2)
- GABRB3 (gamma-aminobutyric acid type A receptor subunit beta3)
- WNT5A (Wnt family member 5A)
- COL11A2 (collagen type XI alpha 2 chain)
- SMAD4 (SMAD family member 4)
- TGFB3 (transforming growth factor beta 3)
- TBX1 (T-box transcription factor 1)
- EPHB3 (EPH receptor B3)
- WNT7A (Wnt family member 7A)
- OSR1 (odd-skipped related transcription factor 1)
- OSR2 (odd-skipped related transciption factor 2)
- MSX1 (msh homeobox 1)
- WDPCP (WD repeat containing planar cell polarity effector)
- PKDCC (protein kinase domain containing, cytoplasmic)
- LEF1 (lymphoid enhancer binding factor 1)
- SOX11 (SRY-box transcription factor 11)
- MSC (musculin)
- CHD7 (chromodomain helicase DNA binding protein 7)
- SUMO1 (small ubiquitin like modifier 1)
- WNT8A (Wnt family member 8A)
- CLDN5 (claudin 5)
- TCF21 (transcription factor 21)
- TGFBR2 (transforming growth factor beta receptor 2)
- TFAP2A (transcription factor AP-2 alpha)
- BCOR (BCL6 corepressor)
- TGFBR3 (transforming growth factor beta receptor 3)
- WNT11 (Wnt family member 11)
- INHBA (inhibin subunit beta A)
- LOXL3 (lysyl oxidase like 3)
